GO term: exocytic vesicle
Species: Gallus gallus
Database: Gene Ontology annotations
Description: A transport vesicle that mediates transport from an intracellular compartment to the plasma membrane, and fuses with the plasma membrane to release various cargo molecules, such as proteins or hormones, by exocytosis.
Identifier: GO:0070382
Synonyms: exocytic constitutive secretory pathway transport vesicle; exocytotic vesicle
Parent terms: is a transport vesicle; is a secretory vesicle
Child terms with annotated genes: synaptic vesicle (113); endosome to plasma membrane transport vesicle (1); exocytic vesicle membrane (68)
Aspect: cellular component
Evidence codes: IBA biological aspect of ancestor; IEA electronic annotation

Genes annotated directly (1):
- UNC13D (unc-13 homolog D): is active in, IBA | located in, IEA

Genes annotated directly: is active in, IBA (17):
- A0A8V1AB59
- SYT1 (synaptotagmin 1)
- SYT10 (synaptotagmin 10)
- SYT11 (synaptotagmin 11)
- SYT13 (synaptotagmin 13)
- SYT15 (synaptotagmin 15)
- SYT17 (synaptotagmin 17)
- SYT4 (synaptotagmin 4)
- SYT6 (synaptotagmin 6)
- SYT8 (synaptotagmin 8)
- SYT9 (synaptotagmin IX)
- SYTL1 (synaptotagmin like 1)
- SYTL2 (synaptotagmin like 2)
- SYTL2L (synaptotagmin like 2 like)
- SYTL3 (synaptotagmin like 3)
- SYTL4 (synaptotagmin like 4)
- SYTL5 (synaptotagmin like 5)

Genes annotated directly: located in, IEA (4):
- RAB10 (RAB10, member RAS oncogene family)
- MYH9 (myosin, heavy chain 9, non-muscle)
- MYH10 (myosin, heavy chain 10, non-muscle)
- IGF1 (insulin like growth factor 1)

Further genes annotated to more specific terms (108):
- RAB3A (RAB3A, member RAS oncogene family)
- LOC107049953 (semaphorin-4C-like)
- LAMP1 (lysosomal associated membrane protein 1)
- SYT7 (synaptotagmin VII)
- SLC5A7 (solute carrier family 5 member 7)
- LAMP5 (lysosomal associated membrane protein family member 5)
- ATP6V1G3 (ATPase H+ transporting V1 subunit G3)
- A0A8V0Y343
- NGF (nerve growth factor)
- CPLX3 (complexin 3)
- TOR1A (torsin family 1 member A)
- BLOC1S6 (biogenesis of lysosomal organelles complex 1 subunit 6)
- SLC18A2 (solute carrier family 18 member A2)
- LOC415414 (unc-13-like)
- A0A8V0X654
- AMPH (amphiphysin)
- SVOP (SV2 related protein)
- ATP6V0C (ATPase H+ transporting V0 subunit c)
- SLC17A8 (solute carrier family 17 member 8)
- ATP6AP2 (ATPase H+ transporting accessory protein 2)
- SLC35G2 (solute carrier family 35 member G2)
- PICALML (phosphatidylinositol binding clathrin assembly protein like)
- SNAP25 (synaptosome associated protein 25)
- AP2M1 (adaptor related protein complex 2 mu 1 subunit)
- RAB26 (RAB26, member RAS oncogene family)
- TMEM230 (transmembrane protein 230)
- BORCS5 (BLOC-1 related complex subunit 5)
- TSNARE1 (t-SNARE domain containing 1)
- BCL2L1 (BCL2 like 1)
- TAFA4 (TAFA chemokine like family member 4)
- RAB3C (RAB3C, member RAS oncogene family)
- RAC1 (ras-related C3 botulinum toxin substrate 1 (rho family, small GTP binding protein Rac1))
- SYT12 (synaptotagmin 12)
- PARK7 (Parkinsonism associated deglycase)
- STX10 (syntaxin 10)
- GRIN2B (glutamate ionotropic receptor NMDA type subunit 2B)
- SV2C (synaptic vesicle glycoprotein 2C)
- STON2 (stonin 2)
- ATP6V0A1 (ATPase H+ transporting V0 subunit a1)
- DISC1 (disrupted in schizophrenia 1)
- ANP32E (acidic nuclear phosphoprotein 32 family member E)
- ROGDI (rogdi homolog)
- UBE3A (ubiquitin protein ligase E3A)
- DNM1L (dynamin 1 like)
- PHF24 (PHD finger protein 24)
- SYPL1 (synaptophysin like 1)
- SLC32A1 (solute carrier family 32 member 1)
- LRRK2 (leucine rich repeat kinase 2)
- SEPTIN2L (septin 2 like)
- ICA1 (islet cell autoantigen 1)
- UNC13A (unc-13 homolog A)
- NCSTN (nicastrin)
- PTPRS (protein tyrosine phosphatase, receptor type S)
- SEPTIN4 (septin 4)
- OTOF (otoferlin)
- A0A8V0ZNI0
- COPS5 (COP9 signalosome subunit 5)
- STON1 (stonin 1)
- DMXL2 (Dmx like 2)
- SV2A (synaptic vesicle glycoprotein 2A)
- PICK1 (protein interacting with PRKCA 1)
- COPS4 (COP9 signalosome subunit 4)
- TRIM9 (tripartite motif containing 9)
- ATP6V1B2 (ATPase H+ transporting V1 subunit B2)
- KIRREL3 (kirre like nephrin family adhesion molecule 3)
- SLC6A17 (solute carrier family 6 member 17)
- MCTP2 (multiple C2 and transmembrane domain containing 2)
- CLTA (clathrin light chain A)
- SYNGR1 (synaptogyrin 1)
- BDNF (brain derived neurotrophic factor)
- PPT1 (palmitoyl-protein thioesterase 1)
- SLC18B1 (solute carrier family 18 member B1)
- SNAP91 (synaptosome associated protein 91)
- DLG2 (discs large MAGUK scaffold protein 2)
- BIN1 (bridging integrator 1)
- SYP (synaptophysin)
- SEPTIN6 (septin 6)
- ARPC2 (actin related protein 2/3 complex subunit 2)
- CLTB (clathrin light chain B)
- TMEM163 (transmembrane protein 163)
- MCTP1 (multiple C2 and transmembrane domain containing 1)
- AP1B1 (adaptor related protein complex 1 beta 1 subunit)
- STX1A (syntaxin 1A)
- SLC40A1 (solute carrier family 40 member 1)
- TRAPPC4 (trafficking protein particle complex 4)
- RPH3A (rabphilin 3A)
- SLC17A5 (solute carrier family 17 member 5)
- SYN2 (synapsin II)
- SLC30A3 (solute carrier family 30 member 3)
- SYNGR2 (synaptogyrin 2)
- SYT2 (synaptotagmin 2)
- SYPL2 (synaptophysin like 2)
- SLC35F1 (solute carrier family 35 member F1)
- CADM1 (cell adhesion molecule 1)
- SCAMP5 (secretory carrier membrane protein 4)
- SV2B (synaptic vesicle glycoprotein 2B)
- A0A8V0Z2H4
- PTPRD (protein tyrosine phosphatase, receptor type D)
- TPRG1L (tumor protein p63 regulated 1-like)
- ATP6V1G1 (ATPase H+ transporting V1 subunit G1)
- SLC35D3 (solute carrier family 35 member D3)
- DNAJC5 (DnaJ heat shock protein family (Hsp40) member C5)
- DTNBP1 (dystrobrevin binding protein 1)
- GIPC1 (GIPC PDZ domain containing family member 1)
- SYN3 (synapsin III)
- PICALM (phosphatidylinositol binding clathrin assembly protein)
- ATM (ATM serine/threonine kinase)
- PHAF1 (phagosome assembly factor 1)
